Organism: Candida tropicalis MYA-3404
Source: Gene Ontology annotations
Aspect: biological process
Evidence codes: IEA electronic annotation

Genes annotated directly (1):
- CDG1 (Cdg1p): acts upstream of or within, IEA

GO term: L-cysteine catabolic process
The chemical reactions and pathways resulting in the breakdown of L-cysteine.
Identifier: GO:0019448
Synonyms: L-cysteine breakdown; L-cysteine catabolism; L-cysteine degradation
Parent terms: is a sulfur amino acid catabolic process; is a amino acid catabolic process; is a proteinogenic amino acid catabolic process
